Compound: DICYCLOHEXYLCARBODIIMIDE
Species: Homo sapiens
Database: DSigDB
Evidence: text mining of abstracts

Genes named with it (2):
- ATP8A2 (ATPase phospholipid transporting 8A2): PMID 22119846, 20809181, 24707994, 21953465, 24570045, 23007388
- ATP1B1 (ATPase Na+/K+ transporting subunit beta 1): PMID 20662772, 20809181, 22569076, 22108212, 24987433, 23007388
